Disease: horizontal gaze palsy with progressive scoliosis
Species: Homo sapiens
Database: GenCC gene-disease validity submissions
Identifier: MONDO:0011810

Genes (1):
- DCC (DCC netrin 1 receptor): supportive (autosomal recessive, Orphanet) PMID:28250456
